ASCC2 (Homo sapiens): relations recorded in curated interaction databases

ASCC2 interacts with ABT1 (BioGRID) [PMID 33961781]; ALKBH3 (IntAct/BioGRID) [PMID 26186194, 28514442, 33961781]; AMY1A (BioGRID) [PMID 33961781]; AMY1B (BioGRID) [PMID 33961781]; AMY1C (BioGRID) [PMID 33961781]; ASCC1 (IntAct/BioGRID/HPRD) [PMID 12077347, 26186194, 26924529, 28514442, 29997253, 32099016 and 1 more]; ASCC3 (IntAct/BioGRID/HPRD) [PMID 12077347, 26344197, 28514442, 29997253, 30875366, 32099016 and 2 more]; ASS1 (IntAct/BioGRID/HPRD) [PMID 16169070]; ATF2 (BIND) [PMID 15546613]; BAG6 (IntAct/BioGRID) [PMID 26496610]; BRD7 (BioGRID) [PMID 30940648]; C9orf78 (BioGRID) [PMID 35241646]; CC2D2A (IntAct/BioGRID) [PMID 26638075]; CCNF (BioGRID) [PMID 36114006]; CEP128 (IntAct/BioGRID) [PMID 26638075]; CGAS (BioGRID) [PMID 30471916]; CHD3 (BioGRID) [PMID 28977666]; CKAP4 (IntAct/BioGRID/HPRD) [PMID 16169070]; CRY1 (IntAct) [PMID 23133559]; CSRP1 (BioGRID) [PMID 26924529]; CUTC (IntAct/BioGRID/HPRD) [PMID 16169070]; DDRGK1 (BioGRID) [PMID 32807901]; DDX6 (BioGRID) [PMID 35271311]; DDX60 (IntAct/BioGRID) [PMID 30833792]; DEAF1 (IntAct/BioGRID/HPRD) [PMID 16169070].
ASCC2 interacts with DENND4A (BIND) [PMID 14980218]; DGCR2 (BioGRID) [PMID 33961781]; DGKZ (BioGRID) [PMID 33961781]; DNAJA2 (BioGRID) [PMID 33957083, 33961781]; DRG1 (BioGRID) [PMID 35271311]; DUSP16 (BioGRID) [PMID 33961781]; E2F1 (BIND) [PMID 11799066, 11799067]; E2F4 (BIND) [PMID 11799066, 11799067, 15525513, 15782160]; EEF1AKMT3 (BioGRID) [PMID 33961781]; EEF1D (IntAct/BioGRID/HPRD) [PMID 16169070]; EIF4G1 (BioGRID) [PMID 24248602]; ELAC2 (IntAct/BioGRID/HPRD) [PMID 16169070]; EMC2 (IntAct/BioGRID) [PMID 26496610]; ENTREP1 (IntAct) [PMID 34927784]; ESR1 (BIND/IntAct/BioGRID) [PMID 16009131, 31527615]; ESR2 (BioGRID) [PMID 29509190]; FAF1 (IntAct/BioGRID/HPRD) [PMID 16169070]; FARP1 (HPRD) [PMID 16169070]; FBP1 (IntAct/BioGRID/HPRD) [PMID 16169070]; FMR1 (IntAct) [PMID 32525608]; FOXA1 (BIND) [PMID 16009131]; FUNDC2 (IntAct/BioGRID/HPRD) [PMID 16169070]; GADD45A (IntAct/BioGRID) [PMID 21988832]; GFER (IntAct/BioGRID/HPRD) [PMID 16169070]; GNL3 (IntAct/BioGRID/HPRD) [PMID 16169070].
ASCC2 interacts with GPC4 (BioGRID) [PMID 26344197]; GPKOW (BioGRID) [PMID 33961781]; GTF3C1 (IntAct/BioGRID/HPRD) [PMID 16169070]; GTPBP1 (BioGRID) [PMID 29395067]; H2AB2 (BioGRID) [PMID 33961781]; H2AB3 (BioGRID) [PMID 33961781]; H2AC11 (BioGRID) [PMID 33961781]; H2AC13 (BioGRID) [PMID 33961781]; H2AC15 (BioGRID) [PMID 33961781]; H2AC16 (BioGRID) [PMID 33961781]; H2AC17 (BioGRID) [PMID 33961781]; H3-4 (BIND) [PMID 15680324]; HDAC1 (IntAct/BioGRID) [PMID 26496610]; HDLBP (BioGRID) [PMID 36244648]; HEATR6 (BIND) [PMID 16009131]; HNRNPCL2 (BioGRID) [PMID 33961781]; HSCB (IntAct/BioGRID) [PMID 28380382]; IGSF9 (IntAct/BioGRID) [PMID 16169070]; IMMT (IntAct/BioGRID/HPRD) [PMID 16169070]; JUN (BIND) [PMID 15546613]; KATNAL1 (IntAct/BioGRID) [PMID 32296183]; KDM1A (IntAct/BioGRID/HPRD) [PMID 16169070]; LPL (IntAct/BioGRID/HPRD) [PMID 16169070]; MAP3K1 (BioGRID) [PMID 25260751]; MED31 (IntAct/BioGRID/HPRD) [PMID 16169070].
ASCC2 interacts with MED6 (HPRD) [PMID 16169070]; MIB1 (BioGRID) [PMID 31462741]; MYH9 (IntAct/BioGRID/HPRD) [PMID 16169070]; NFX1 (BioGRID) [PMID 31059266]; NIPSNAP1 (IntAct/BioGRID) [PMID 26496610]; NOG (BioGRID) [PMID 33961781]; NPM1 (BioGRID) [PMID 35271311]; NTRK1 (BioGRID) [PMID 25921289]; OLA1 (IntAct/BioGRID/HPRD) [PMID 16169070]; PABPC1 (IntAct) [PMID 26496610]; PABPC5 (BioGRID) [PMID 33961781]; PAIP1 (BioGRID) [PMID 29395067]; PCBD2 (IntAct/BioGRID) [PMID 20211142]; PIK3CD (IntAct/BioGRID/HPRD) [PMID 16169070]; PIN4 (IntAct/BioGRID/HPRD) [PMID 16169070]; PJA1 (IntAct/BioGRID/HPRD) [PMID 16169070]; PLEKHA4 (BioGRID) [PMID 31091453]; POLA2 (IntAct/BioGRID) [PMID 16169070]; POLDIP2 (IntAct/BioGRID/HPRD) [PMID 16169070]; POLR2A (BIND) [PMID 15899964, 16009131]; PRPF18 (IntAct/BioGRID) [PMID 32296183]; PURG (BioGRID) [PMID 33961781]; RACK1 (BioGRID) [PMID 35271311]; RADIL (BioGRID/HPRD) [PMID 16169070]; RAF1 (IntAct/BioGRID) [PMID 36244648, 37045861].
ASCC2 interacts with RARA (BioGRID) [PMID 35271311]; RBL2 (BIND) [PMID 15525513]; RBM4B (BioGRID) [PMID 33961781]; RECQL4 (BioGRID) [PMID 29229926]; RELA (BIND) [PMID 14527995]; RIOK3 (BioGRID) [PMID 35271311]; RNF11 (BIND/IntAct/BioGRID/HPRD) [PMID 15231748]; RPA1 (IntAct/BioGRID/HPRD) [PMID 16169070]; RPL26L1 (BioGRID) [PMID 33961781]; RPLP1 (IntAct/BioGRID/HPRD) [PMID 16169070]; RPS10 (BioGRID) [PMID 33961781]; RPS11 (BioGRID) [PMID 35271311]; RPS13 (BioGRID) [PMID 33961781]; RPS19 (BioGRID) [PMID 26344197]; RPS20 (BioGRID) [PMID 34079125]; RPS3 (BioGRID) [PMID 33961781]; RPS6 (BioGRID) [PMID 33961781]; SASH1 (BioGRID) [PMID 30480076]; SIRT6 (BioGRID) [PMID 34244565]; SMAD4 (BioGRID) [PMID 31932471]; SMURF1 (BioGRID) [PMID 20804422]; SNRPB (IntAct/BioGRID/HPRD) [PMID 16169070]; SNW1 (BioGRID/HPRD) [PMID 16169070]; SP1 (BIND) [PMID 14980218]; SPC24 (IntAct/BioGRID) [PMID 26496610].
ASCC2 interacts with SRP68 (BioGRID) [PMID 35271311]; STAU1 (BioGRID) [PMID 36232890]; TAF1 (BIND) [PMID 15899964]; TBC1D17 (IntAct/BioGRID/HPRD) [PMID 16169070]; TBK1 (BioGRID) [PMID 37506885]; TENT4B (BioGRID) [PMID 26496610]; TEPSIN (IntAct/BioGRID) [PMID 26496610]; TP53 (BIND) [PMID 14980218]; TRIM25 (BioGRID) [PMID 29395067]; TRIM56 (BioGRID) [PMID 29395067]; TRIM67 (BioGRID) [PMID 36215168]; TRIP4 (IntAct/BioGRID/HPRD) [PMID 12077347, 26344197, 26924529, 27684187, 28514442, 32099016 and 1 more]; TULP3 (BioGRID) [PMID 33187986]; UBA1 (IntAct) [PMID 25260751]; UBC (BioGRID) [PMID 28190767, 31699778, 32099016]; UBE2N (IntAct) [PMID 25260751]; UBE2V1 (IntAct) [PMID 25260751]; URM1 (IntAct/BioGRID/HPRD) [PMID 16169070]; VCL (IntAct/BioGRID) [PMID 26496610].
ASCC2 is in a complex with ASCC1 (IntAct/CORUM) [PMID 12077347, 14681455, 29997253]; ASCC3 (IntAct/CORUM) [PMID 12077347, 14681455, 28757607, 29997253, 32099016, 32579943]; TRIP4 (IntAct/CORUM) [PMID 12077347, 14681455, 28757607, 32099016, 32579943].